Organism: Homo sapiens
Source: ChEA3, GTEx co-expression library
Content: the 300 genes whose expression follows the factor's most closely across GTEx samples

Co-expressed genes (300):
BICRAL, GPATCH1, INO80, CDKAL1, UPF2, AP4E1, ZFP64, POLA1, RPA1, ZNF526, AFG2B, NVL, RNF111, KDM3B, CWC22, GMEB1, ZBTB24, CDYL, SMC1A, STAG1, ARID1B, SMG1P5, FOXN3, ZNF619, TFAP4,
ALKBH8, FBXO28, ZW10, CASP8AP2, ZNF786, ZNF317, ZNF16, ZNF623, THAP11, FBXO48, MCPH1, FANCE, SCYL3, ZNF416, TGFBRAP1, BLOC1S5, RBBP5, METTL25, TMEM131, SETD2, ABRAXAS2, EPC1, MORC3, NR2C2AP, RPRD2,
NOL11, DDX6, ZBTB11, PARG, POLE3, ATF1, RBL1, DHX8, CHD8, RALBP1, SERBP1, PALB2, DDX46, EFL1, SMARCAL1, CNOT2, TNPO3, MED6, SMU1, ZNF134, PCBP1, PBRM1, WDR89, IFT43, TP53,
AFTPH, TAMM41, SART3, ZNF180, ZNF45, ZSCAN25, ZNF777, INKA1, SP1, KDM4A, DPP7, MSL2, PRCC, NRDE2, NOP14, ZNF770, FOXJ2, MED1, TFCP2, SMG1P3, UBE4A, SF3B3, ALKBH1, TCOF1, ZBTB6,
MGME1, ZXDA, CFAP36, NOA1, LNPEP, NIPBL, NCOA3, NHEJ1, PRDM10, CREBBP, LSM14A, ATP7A, DDX59, ZFYVE26, RNF169, ZSCAN22, TCF19, SLC7A6OS, TTC27, MED17, MOK, CDC23, SRP68, WDR70, SNW1,
MRPL9, CENPP, CWF19L2, SMNDC1, UBL7-DT, COX10-DT, UEVLD, WASHC2C, SMG1, DCLRE1C, PATL1, ZCCHC4, TAF3, ZNF383, UBTF, RBM27, WAPL, GNL3L, ZNF561, PRPF18, ZNF530, SPTY2D1, MID2, KDM2B, EXOC4,
NCOA6, KLHL28, LATS1, LCORL, USP39, TDRP, NME6, ANAPC1, STAG2, ZNF654, AIRIM, B9D1, ZNF407, KBTBD4, ZNF649, INTS4, CRKL, IQGAP1, RFX7, NCOR1, EIF2B1, ZNF398, KRR1, MIF4GD, ABT1,
SMCR8, PDXK, RBM22, PLEKHF2, AASDH, NOP9, ZNF81, EPC2, SMARCC1, RAF1, FBXO42, BARD1, PIGC, STX17, RRM1, ZNF79, PRDM4, MSI1, SNRNP40, ZNF852, HOXA9, CHKA, USF3, PRIMPOL, ERCC6,
KANSL2, PINX1, SP3, FAABTP, VTA1, SMAD1, SP2, OXSR1, NUP153, NFYC, PUM2, PDS5A, PPP2R5E, XRCC5, NOM1, MSH3, TGS1, NR3C1, ATAD2B, IQCE, DDX23, ELF1, INTS5, EIF4B, CRNKL1,
SEC24B, UTP25, AEBP2, RAB5B, RSL1D1, KAT5, ALKBH3, DCLRE1B, LEO1, RPAP3, MRE11, API5, PDCL3, SP4, ZSCAN21, TUBD1, NME5, PHF5A, FAM133B, METTL16, NT5C3A, UBE2G1, ALG6, NSMAF, NCK1,
LINS1, GNB1L, KTN1-AS1, EIF3A, MED14, KAT6A, NPAT, HOXA7, KMT2E, POLG, TTF1, METTL8, MTMR8, SNX15, PRPF6, RALGAPA1P1, G6PC3, RHBDD2, DDX54, ZNF564, ZNF282, DNALI1, ZBTB2, SLC35E2A, PGGT1B,
ADPRM, ZNF703, APEX2, NFKB1, PITPNM2, BEX3, TNKS2, KANSL1, FHIP1A, MYNN, SMG1P1, RSBN1, CDCA4, TRIM32, SLC71A3P, RPS23, PPP1R26, PRICKLE3, ELP4, ABCB10, ZNF830, YARS2, ARF6, COX7A2, EEF2K

Transcription factor: CTCF (CCCTC-binding factor)
